Organism: Homo sapiens
Source: DisGeNET, all sources
Class: Disease or Syndrome

Score below 0.1, mostly text-mined (14):
HSPA4, MTA2, ACTN2, LTB4R, CXCL8, MAX, MIF, NR4A2, NAGA, TLR2, HSP90B1, PPIP5K1, WASF3, FMN1

Disease: Trichomonas Infections
UMLS: C0040921
